Verasper moseri: curated Gene Ontology annotations
Source: UniProt-GOA
Evidence codes: ISS sequence or structural similarity

gonadotropin hormone-releasing hormone activity (molecular function, GO:0005183)
- gnrh3 (Progonadoliberin-3): enables, ISS
- gnrh2 (Progonadoliberin-2): enables, ISS
- gnrh1 (Progonadoliberin-1): enables, ISS

extracellular region (cellular component, GO:0005576)
- gnrh3: located in, ISS
- gnrh2: located in, ISS
- gnrh1: located in, ISS
